Organism: Mus musculus
Source: Enrichr library MGI Mammalian Phenotype Level 4 2024
Set type: genes associated with a phenotype
Resource: http://www.informatics.jax.org/

Genes (9):
Apaf1, Disp1, Gtf2ird1, Hhat, Hspg2, Ski, Sp8, Tcof1, Tfap2a

Gene set: Absent Parietal Bone MP:0004419
